# BL2533 (OBFC1)

Organism: Homo sapiens
Source: Harmonizome dataset NURSA Protein Complexes
Set type: protein complex
Association: protein-protein complex associations by identification of protein in complex recovered using IP-MS
Measurement: protein complex by immuno-precipitation followed by mass spectrometry

Genes (339):
RFC2, NOP56, HNRNPA1, KNL1, TRIM28, SMC1A, MED8, XRN2, RPL7A, NAT10, EXOSC3, KPNA2, SMARCD3, CAPRIN1, SF3B1, HNRNPA0, NUP50, RANBP2, TFG, TCOF1, HNRNPU, KIFC1, NUMA1, SMARCA1, DHX15,
NPTX1, LUC7L2, TAF9, CCDC86, ZMYND8, KMT2A, PHF6, VIM, RCOR1, KPNA1, DOCK4, CDC5L, RPL6, RPL14, SMARCA4, SUPT6H, RPL29, TUBB, RCN1, PRRC2A, ACTC1, HSPA1L, SF3A2, TMPO, RPL5,
BAZ1A, HNRNPR, SF3A1, TJP1, ELMO2, SPTY2D1, SF3B2, SLTM, G3BP1, CREB5, UTP3, SRF, TUBB4B, SMARCC2, TOP2B, TARDBP, PLRG1, RPL9, RPS4Y1, PNO1, RPL3, EIF4A3, MED29, SEC16A, H1-3,
RPL27A, SRP14, SCAI, RFC5, NPM1, RPLP2, RFC4, RPL28, CDT1, DDX27, PABPC1, RPS6, PTBP1, TOP2A, TCF20, NOP58, TUBA1B, EBNA1BP2, RFC3, KPNB1, TBL3, H1-1, PCBP1, EEF1A1, KPNA6,
RHPN1, RPL23A, MED16, PHGDH, PLAA, DDX24, DDX50, SNRNP200, SF3B4, RPL26, DDX21, RBM17, HP1BP3, SFPQ, RPL13A, MED25, ZC3HAV1, CCNT1, PRKDC, JUNB, MTCL1, RACGAP1, SNRPA1, SUPT16H, TRA2B,
DDX17, RPL8, MSH6, KIF23, GTF2I, GTF3C5, U2SURP, ZC3H13, RPL24, MED12, CPSF6, NCAPD3, DDB1, ZNF148, RSL1D1, SSRP1, LYAR, RPL26L1, RPL15, TOP1, NOLC1, RPS8, HSPA9, SSBP3, MED13L,
DDX52, MED23, TRIP13, MED24, PPP1CC, DDX5, ANLN, GCN1, EXOSC10, POLR2H, SFSWAP, EXOSC9, MAD1L1, MED30, MTREX, HSPA8, C4B, RPS27A, FUBP3, RPS3A, POLR2A, KHDRBS1, CHLSN, RBM14, DHX9,
RPS3, MED6, BRIX1, RFC1, NUP153, YBX1, RBM15, XRCC6, HLTF, SUGP2, TOP1MT, LMNA, TUBB3, SNRPN, HNRNPUL1, RPL12, SNRPB2, TTK, RPS7, NFRKB, RPS11, MTA2, RPS2, RARS1, MAGED2,
LOC100129408, UBR5, RPL4, ZFP91, SYNCRIP, RPL18, RPS9, GNL3, HSPA5, MED14, RBM39, NUP214, HDAC1, NOP2, TIGD1, TUBA3E, GATAD2A, TEAD1, U2AF2, MDC1, EXOSC2, RPL10A, SKP1, U2AF1, PHF10,
GAR1, RIF1, RPL21, WTAP, WDR36, DKC1, TEAD4, KLF16, RUVBL1, HNRNPA2B1, GTF3C1, GMNN, EXOSC6, DYNC1H1, PRPF8, MARS1, LUC7L3, SMARCA5, CHERP, CTC1, MED27, PLOD3, SF3A3, DDX39A, HDAC2,
ILF3, ACTL6A, IQGAP1, RPLP0, RPL10, G3BP2, EWSR1, DDX19A, ACTB, LRCH1, FIP1L1, HSP90AB1, MED4, HNRNPH2, GATAD2B, TRRAP, RBM28, HNRNPK, NAP1L1, HNRNPM, MED1, SMARCE1, DSP, RPS4X, ELOA,
CSE1L, HSPB1, MATR3, SSBP4, XRCC5, TPR, SHTN1, MAP7, SMC3, PUF60, MYBBP1A, HSPA1B, TRIM21, DIDO1, DCD, RPL3L, PRPF19, PCBP2, ARID2, EXOSC4, NUCLEOLIN, CMSS1, RPL19, ILF2, PRRC2C,
AHCTF1, RBM10, DNM2, CFAP20, MKI67, RPL17P39, PBRM1, RPS18, MED13, RPL27, HNRNPAB, RPL7, NHP2, CHD4, OBI1, ALYREF, FBL, MED9, POLR1G, ECT2, RAVER1, SCAF11, MED17, POLDIP3, KNOP1,
CNOT1, STN1, HNRNPF, STAT3, SF3B3, SCAF4, PWP2, H1-10, RBM25, RPL13, TUBGCP3, HSPA6, ZNF687, HMBOX1
